# gap junction-mediated intercellular transport

Organism: Xenopus tropicalis
Source: Gene Ontology annotations
Aspect: biological process
Evidence codes: IBA biological aspect of ancestor

The movement of substances between cells via gap junctions. A gap junction is a fine cytoplasmic channel, found in animal cells, that connects the cytoplasm of one cell to that of an adjacent cell, allowing ions and other molecules to pass freely between the two cells.

Genes annotated directly (2):
- gjb2 (gap junction protein beta 2): involved in, IBA
- gja8 (gap junction protein alpha 8): involved in, IBA

Identifier: GO:1990349
Parent terms: is a intercellular transport
